# N-acetylglucosamine-6-sulfatase activity (GO:0008449)

Organism: Mus musculus
Source: miEAA, GO Annotations indirect mature

microRNAs (7):
mmu-let-7b-5p, mmu-miR-1962, mmu-miR-425-5p, mmu-miR-320-3p, mmu-miR-181a-5p, mmu-miR-485-5p, mmu-miR-297a-5p
